Relations of Homo sapiens LYPD6 in MSigDB transcription factor motif sets, through Pathway Commons

LYPD6 has its expression controlled by CUX1; IRF7; LEF1.